Dark zone proliferating2, Lymph node
Mus musculus, singleCellBase

Papers: Remodeling of light and dark zone follicular dendritic cells governs germinal center responses
Tissue: Lymph node

Markers, PMID 32424359 (8):
- Ccnb1 (cyclin B1)
- Ccnb2 (cyclin B2)
- Cdc20 (cell division cycle 20)
- Cdkn3 (cyclin dependent kinase inhibitor 3)
- Cenpa (centromere protein A)
- Knstrn (kinetochore-localized astrin/SPAG5 binding)
- Nek2 (NIMA (never in mitosis gene a)-related expressed kinase 2)
- Psrc1 (proline/serine-rich coiled-coil 1)
